# erythroleukemia

Organism: Rattus norvegicus
Source: Rat Genome Database disease ontology annotations
Evidence codes: ISO sequence orthology

An acute erythroid leukemia characterized by the presence of at least 50% erythroid precursors and at least 20% myeloblasts in the bone marrow.

Genes annotated directly (3):
- Cad (carbamoyl-phosphate synthetase 2, aspartate transcarbamylase, and dihydroorotase): ISO from CTD PMID:38827
- Dhodh (dihydroorotate dehydrogenase): ISO from CTD PMID:38827
- Umps (uridine monophosphate synthetase): ISO from CTD PMID:38827

Further genes annotated to more specific terms (10):
- Nup98 (nucleoporin 98 and 96 precursor)
- Erbb3 (erb-b2 receptor tyrosine kinase 3)
- Tp53 (tumor protein p53)
- Hoxb9 (homeo box B9)
- Npm1 (nucleophosmin 1)
- Gfi1b (growth factor independent 1B transcriptional repressor)
- Flt3 (Fms related receptor tyrosine kinase 3)
- Rb1 (RB transcriptional corepressor 1)
- Ddx41 (DEAD-box helicase 41)
- Kmt2a (lysine methyltransferase 2A)

Identifier: DOID:0080916
Synonyms: Acute Erythroblastic Leukemia; acute erythroblastic leukemias; acute myeloid leukemia, M6; Di Guglielmo's Disease; Di Guglielmo Disease; Di Guglielmos Disease
Parent terms: is a myeloid neoplasm; is a acute erythroid leukemia
Child terms with annotated genes: Acute Erythroleukemia (9); Familial Erythroleukemia (1)
